Organism: Escherichia coli K-12
Source: Gene Ontology annotations
Aspect: biological process
Evidence codes: IDA direct assay

Genes annotated directly (1):
- hypF (carbamoyl--): involved in, IDA PMID:12586941

GO term: protein carbamoylation
The addition of a carbamoyl group to a protein amino acid. A carbamoyl group is the acyl group -CO-NH2.
Identifier: GO:0046944
Synonyms: protein amino acid carbamoylation
Parent terms: is a protein modification process
